Organism: Homo sapiens
Source: Harmonizome dataset CTD Gene-Chemical Interactions
Set type: chemical
Association: gene-chemical associations by manual literature curation
Measurement: association by literature curation

Genes (34):
- ALB (albumin)
- CYP1A2 (cytochrome P450 family 1 subfamily A member 2)
- UGT1A10 (UDP glucuronosyltransferase family 1 member A10)
- GSTM3 (glutathione S-transferase mu 3)
- SLC22A11 (solute carrier family 22 member 11)
- UGT1A7 (UDP glucuronosyltransferase family 1 member A7)
- CYP2C9 (cytochrome P450 family 2 subfamily C member 9)
- AKR1C3 (aldo-keto reductase family 1 member C3)
- SULT1A3 (sulfotransferase family 1A member 3)
- UGT2B7 (UDP glucuronosyltransferase family 2 member B7)
- SLC22A9 (solute carrier family 22 member 9)
- SLC22A1 (solute carrier family 22 member 1)
- UGT1A3 (UDP glucuronosyltransferase family 1 member A3)
- HPGD (15-hydroxyprostaglandin dehydrogenase)
- GSTA1 (glutathione S-transferase alpha 1)
- GSTA2 (glutathione S-transferase alpha 2)
- SELL (selectin L)
- KCNK2 (potassium two pore domain channel subfamily K member 2)
- IL1B (interleukin 1 beta)
- UGT1A8 (UDP glucuronosyltransferase family 1 member A8)
- KCNK4 (potassium two pore domain channel subfamily K member 4)
- CYP1A1 (cytochrome P450 family 1 subfamily A member 1)
- TYR (tyrosinase)
- SLC22A6 (solute carrier family 22 member 6)
- AKR1C1 (aldo-keto reductase family 1 member C1)
- KCNK10 (potassium two pore domain channel subfamily K member 10)
- GSTM1 (glutathione S-transferase mu 1)
- GSTP1 (glutathione S-transferase pi 1)
- AKR1C2 (aldo-keto reductase family 1 member C2)
- SULT1A1 (sulfotransferase family 1A member 1)
- CYP2C19 (cytochrome P450 family 2 subfamily C member 19)
- IL6 (interleukin 6)
- CYP3A4 (cytochrome P450 family 3 subfamily A member 4)
- SLC22A7 (solute carrier family 22 member 7)

Gene list: Mefenamic Acid
An aminobenzoic acid that is anthranilic acid in which one of the hydrogens attached to the nitrogen is replaced by a 2,3-dimethylphenyl group. Although classed as a non-steroidal anti-inflammatory drug, its anti-inflammatory properties are considered to be minor. It is used to relieve mild to moderate pain, including headaches, dental pain, osteoarthritis and rheumatoid arthritis. (Chemical Entities of Biological Interest Ontology, CHEBI_6717)
Link: http://ctdbase.org/detail.go?type=chem&acc=D008528
